Organism: Mus musculus
Source: Gene Ontology annotations
Aspect: molecular function
Evidence codes: IEA electronic annotation

Genes annotated directly (1):
- Auh: enables, IEA

GO term: itaconyl-CoA hydratase activity
Catalysis of the reaction: citramalyl-CoA = itaconyl-CoA + H2O.
Identifier: GO:0050011
Parent terms: is a hydro-lyase activity
